NSC781406
Homo sapiens, Probes & Drugs

Targets (5):
- PIK3CD (phosphatidylinositol-4,5-bisphosphate 3-kinase catalytic subunit delta): biochemical pActivity 7.85
- PIK3CG (phosphatidylinositol-4,5-bisphosphate 3-kinase catalytic subunit gamma): biochemical pActivity 8.57
- MTOR (mechanistic target of rapamycin kinase): biochemical pActivity 8.27
- PIK3CB (phosphatidylinositol-4,5-bisphosphate 3-kinase catalytic subunit beta): biochemical pActivity 8.03
- PIK3CA (phosphatidylinositol-4,5-bisphosphate 3-kinase catalytic subunit alpha): biochemical pActivity 8.7
